GOMF_PROTEIN_ANTIGEN_BINDING
Homo sapiens, MSigDB 2026.2.Hs, GO molecular function

protein antigen binding

Exact source: GO:1990405

Members (8):
LCK KLRD1 PPP2R1A SIRPA PLG EP400 ITGA4 KLRC2
